PANK1 (Homo sapiens): relations recorded in MSigDB transcription factor motif sets

PANK1 has its expression controlled by AR; ESRRA; FOXF2; GCM1; GFI1; HNF1A; KLF12; LEF1; MAZ; MEF2A; NR3C1; PCBP1; SF1; SOX9; TBP; TCF4.